GO term: glucosaminyl-phosphatidylinositol O-acyltransferase activity
Species: Schizosaccharomyces pombe
Database: Gene Ontology annotations
Description: Catalysis of the reaction: 6-(alpha-D-glucosaminyl)-1-(1,2-diacyl-sn-glycero-3-phospho)-1D-myo-inositol + fatty acyl-CoA = 2-acyl-6-(alpha-D-glucosaminyl)-1-(1,2-diacyl-sn-glycero-3-phospho)-1D-myo-inositol + CoA.
Identifier: GO:0032216
Synonyms: glucosaminyl-phosphotidylinositol O-acyltransferase activity
Parent terms: is a acyltransferase activity, transferring groups other than amino-acyl groups
Aspect: molecular function
Evidence codes: IBA biological aspect of ancestor; IGI genetic interaction

Genes annotated directly (1):
- gwt1 (glucosaminyl-phosphotidylinositol O-acyltransferase): enables, IGI with UniProtKB:Q7Z7B1 (part of GPI anchor biosynthetic process) PMID:14517336; IBA
